Organism: Mus musculus
Source: Alliance of Genome Resources disease annotations
Evidence codes: TAS traceable author statement

Associated genes (1):
- Comp (cartilage oligomeric matrix protein): implicated, TAS (Comp<tm1Mbri>) PMID:19808781

Shown not to apply (1):
- Comp : not implicated, TAS (Comp<tm1Aol>) PMID:12024046

Further genes annotated to more specific terms (7):
Col2a1, Cant1, Col9a3, Col9a1, Matn3, Col9a2, Slc26a2

Disease: multiple epiphyseal dysplasia
An osteochondrodysplasia that has material basis in defective cartilage mineralization into bone which results in irregular ossification centers of the located in hip or located in knee. The disease has symptom fatigue, has symptom joint pain.
Identifier: DOID:12721
Synonyms: epiphyseal dysplasia; MED; polyepiphyseal dysplasia
Parent terms: is a osteochondrodysplasia
Child terms with annotated genes: multiple epiphyseal dysplasia 5 (1); multiple epiphyseal dysplasia 4 (1); multiple epiphyseal dysplasia 7 (1); multiple epiphyseal dysplasia 1 (1); multiple epiphyseal dysplasia due to collagen 9 anomaly (3); multiple epiphyseal dysplasia with myopia and deafness (1)
